Compounds and their targets, Probes & Drugs
Organism: Homo sapiens

PD190998: CYP2C9 (biochemical pActivity 6.0); CYP3A4 (biochemical pActivity 4.82); SCN9A (biochemical pActivity 8.14; cellular pActivity 8.15)
PD083064: CYP2C9 (biochemical pActivity 6.0); HSD11B1 (biochemical pActivity 5.71; cellular pActivity 6.71); F3 (cellular pActivity 9.03)
PD081502: CYP2C9 (biochemical pActivity 6.04); NAMPT (biochemical pActivity 8.18); CYP3A4 (biochemical pActivity 5.8)
PD005002: CYP2C9 (biochemical pActivity 6.04); NS5B (biochemical pActivity 7.89; cellular pActivity 7.42); NR1I2 (biochemical pActivity 5.28)
PD191913: CYP2C9 (biochemical pActivity 6.06); SCN9A (biochemical pActivity 8.14; cellular pActivity 8.05)
PD226114: CYP2C9 (biochemical pActivity 6.1); CYP3A4 (biochemical pActivity 5.0)
PD082480: CYP2C9 (biochemical pActivity 6.11); NAMPT (biochemical pActivity 8.3); CYP3A4 (biochemical pActivity 6.21)
PD190835: CYP2C9 (biochemical pActivity 6.12); SCN9A (biochemical pActivity 7.23; cellular pActivity 7.23)
PD084712: CYP2C9 (biochemical pActivity 6.14); CYP3A4 (biochemical pActivity 6.61); NAMPT (biochemical pActivity 8.41; cellular pActivity 8.4)
PD081249: CYP2C9 (biochemical pActivity 6.16); CYP3A4 (biochemical pActivity 6.21); PLK1 (biochemical pActivity 9.0)
PD189919: CYP2C9 (biochemical pActivity 6.18); SCN5A (biochemical pActivity 4.84; cellular pActivity 4.84); SCN9A (biochemical pActivity 8.3; cellular pActivity 8.1)
PD083538: CYP2C9 (biochemical pActivity 6.19); NAMPT (biochemical pActivity 7.4)
(R)-Acenocoumarol: CYP2C9 (biochemical pActivity 6.2)
PD192107: CYP2C9 (biochemical pActivity 6.24); SCN9A (biochemical pActivity 7.92; cellular pActivity 7.92)
PD190485: CYP2C9 (biochemical pActivity 6.24); SCN9A (biochemical pActivity 8.36; cellular pActivity 8.36)
PD084069: CYP2C9 (biochemical pActivity 6.26); NAMPT (biochemical pActivity 7.48)
PF-05198007: CYP2C9 (biochemical pActivity 6.26); SCN5A (biochemical pActivity 4.98; cellular pActivity 4.98); SCN9A (biochemical pActivity 8.18; cellular pActivity 8.05)
PD084980: CYP2C9 (biochemical pActivity 6.29); NAMPT (biochemical pActivity 7.92)
PD088630: CYP2C9 (biochemical pActivity 6.38); NAMPT (biochemical pActivity 7.89; cellular pActivity 7.82)
PD134490: CYP2C9 (biochemical pActivity 6.4); BRAF (cellular pActivity 7.46)
PD230938: CYP2C9 (biochemical pActivity 6.5); CYP2C19 (biochemical pActivity 5.25); NS1 (biochemical pActivity 5.4)
GLIMEPIRIDE: CYP2C9 (biochemical pActivity 6.5); HIF1A (biochemical pActivity 5.1); FBA (biochemical pActivity 4.75)
PD191422: CYP2C9 (biochemical pActivity 6.55); CYP3A4 (biochemical pActivity 6.69); SCN9A (biochemical pActivity 8.06; cellular pActivity 8.05)
PD242708: CYP2C9 (biochemical pActivity 6.6); TSHR (biochemical pActivity 5.4); AMPC (biochemical pActivity 4.85)
PD081399: CYP2C9 (biochemical pActivity 6.7); NAMPT (biochemical pActivity 8.12; cellular pActivity 8.11)
GNE-617: CYP2C9 (biochemical pActivity 6.7); NAMPT (inhibitor; biochemical pActivity 8.3; cellular pActivity 8.7)
PD085362: CYP2C9 (biochemical pActivity 6.7); PLK1 (biochemical pActivity 9.0); CYP3A4 (biochemical pActivity 5.43)
PD181172: CYP2C9 (biochemical pActivity 6.73); CYP2D6 (biochemical pActivity 5.89); CYP3A4 (biochemical pActivity 6.38)
MAL3-101: CYP2C9 (biochemical pActivity 6.8); LEF (biochemical pActivity 5.9); NS1 (biochemical pActivity 4.95)
PD180241: CYP2C9 (biochemical pActivity 6.89); CYP2D6 (biochemical pActivity 6.21); CYP3A4 (biochemical pActivity 6.6)
PD082931: CYP2C9 (biochemical pActivity 6.9); NAMPT (biochemical pActivity 8.15)
PD082981: CYP2C9 (biochemical pActivity 6.96); NAMPT (biochemical pActivity 8.52)
PD181995: CYP2C9 (biochemical pActivity 7.0); CYP2D6 (biochemical pActivity 5.98); CYP3A4 (biochemical pActivity 6.46)
PD119587: CYP2C9 (biochemical pActivity 7.0); CYP3A4 (biochemical pActivity 6.16)
PD082434: CYP2C9 (biochemical pActivity 7.0); PLK1 (biochemical pActivity 8.3); CYP3A4 (biochemical pActivity 5.12)
PD088701: CYP2C9 (biochemical pActivity 7.1); NAMPT (biochemical pActivity 8.7; cellular pActivity 8.3)
PD083500: CYP2C9 (biochemical pActivity 7.16); NAMPT (biochemical pActivity 8.46; cellular pActivity 7.68)
compound 3 [PMID: 18255300]: CYP2C9 (inhibitor; biochemical pActivity 8.38)
ISOLARICIRESINOL: CYP2D6 (biochemical pActivity 4.01)
Yatein: CYP2D6 (biochemical pActivity 4.02); CYP3A4 (biochemical pActivity 6.38)
